Organism: Danio rerio
Source: FishEnrichr library GO Biological Process 2018
Set type: genes annotated to a Gene Ontology biological process

Genes (18):
- mtmr8 (myotubularin related protein 8)
- nitr9 (novel immune-type receptor 9)
- pi4kaa (phosphatidylinositol 4-kinase, catalytic, alpha a)
- pi4kab (phosphatidylinositol 4-kinase, catalytic, alpha b)
- pi4kb (phosphatidylinositol 4-kinase, catalytic, beta)
- pik3c2a (phosphatidylinositol-4-phosphate 3-kinase, catalytic subunit type 2 alpha)
- pik3c2b (phosphatidylinositol-4-phosphate 3-kinase, catalytic subunit type 2 beta)
- pik3c2g (phosphatidylinositol-4-phosphate 3-kinase catalytic subunit type 2 gamma)
- pik3c3 (phosphatidylinositol 3-kinase, catalytic subunit type 3)
- pik3ca (phosphatidylinositol-4,5-bisphosphate 3-kinase, catalytic subunit alpha)
- pik3cb (phosphatidylinositol-4,5-bisphosphate 3-kinase, catalytic subunit beta)
- pik3cd (phosphatidylinositol-4,5-bisphosphate 3-kinase, catalytic subunit delta)
- pik3cg (phosphatidylinositol-4,5-bisphosphate 3-kinase, catalytic subunit gamma)
- pik3r5 (phosphoinositide-3-kinase, regulatory subunit 5)
- pik3r6b (phosphoinositide-3-kinase regulatory subunit 6b)
- si:rp71-17i16
- tyrobp (transmembrane immune signaling adaptor TYROBP)
- zgc:158659 (zgc:158659)

Gene list: phosphatidylinositol-mediated signaling (GO:0048015)
